Organism: Sus scrofa
Source: miEAA, miRBase Seed family mature

microRNAs (1):
- ssc-miR-9851-3p

microRNA set: GGCACCA
